BARX2 (BARX homeobox 2)
Homo sapiens, ChEA3 tissue library, urinary

Content: genes co-expressed with the factor in samples of this tissue

Co-expressed genes (300):
PITX1, FABP12, KRT4, RP11-61D1.2, RP11-368J22.2, LGALS7B, KRT15, HES2, CYMP, RP11-347H15.1, CASP1P2, S100A8, S100A9, RHOV, VSNL1, SLC25A5P4, GABRQ, RPS2P25, PGLYRP3, SACK1C, PRYP3, AC007742.3, ELOCP26, GBP6, CALML3,
PRY, LGI3, FOXN1, SMCP, HR, DUX4L7, CDY5P, CDY9P, TP53AIP1, DSG3, CARD18, ZNF750, PKP1, AC012078.2, DUX4L20, DUX4L22, DUX4L23, DUX4L24, ADH7, KRT13, DUX4L8, LY6D, RNASEH2CP1, TFAP2E, SFN,
CYCSP6, GM2AP1, FABP5P7, OTOP3, AC010677.5, KRT5, H3C4, OR7M1P, SULT2B1, TMEM79, FXYD6P1, LYPD3, RPL31P53, RP11-373A6.1, KLK11, TRIM29, HS3ST6, PGBDF, CLEC7A, CT45A10, RP1-20N18.10, CLEC2A, CRYBG2, RP11-754I20.1, NRARP,
P2RY2, ALOX15B, TINCR, HSPB1, H3C11, RP11-191A15.1, SERPINB3, ANXA1, CSTA, KRT16, CAPNS1P1, DSP, CELSR2, CRABP2, DBX2, SH3PXD2A, VN1R21P, KRT6B, CARD17P, FABP5, NMU, CICP19, SOX15, KCNK7, SPRR2C,
TMPRSS11A, CARS1P2, CERS3, RP11-432M8.17, PRSS12, REEP4, GUCY2D, SERPINB1, DSC3, BNIPL, MMP28, RP13-362E11.3, TMPRSS11BNL, ZNF385A, NOTCH1, GJB5, MREG, RP11-25P11.2, RP11-471M2.4, DUOX1, FOXL2, BICD2, TTC22, ARHGEF37, MN1,
ARSFP1, A2ML1, ANXA8L1, TRIM49, CTC-458A3.1, TRIM49D2, USH1G, CASP1, SAGE1, RARG, SLC9A3P2, PITPNM3, MAB21L4, RP11-432M8.11, RMND5B, TRIM53AP, MYH1, PRYP2, TMEM229B, S100A12, MSGN1, GPI, NCCRP1, KRT6C, TRIM49C,
TRIM53CP, RP11-539E17.3, RIPK3, RP11-356C4.6, CYSRT1, FRMD8, TECR, ALOX12, KLK12, TBX6, SLC1A3, GM2A, ADCY7, MALL, RP11-432M8.9, MYH4, IPPK, IRX5, SACK1G, SMARCE1P2, RHOD, ZNF185, ACTG1P12, TRIM7, PKP3,
FUT3, CDC42EP1, ASPG, PCDHB8, PCDHB11, NCK2, PRSS27, ST6GALNAC2, FXYD5, PRAMEF34P, TRIM51BP, CLCA3P, ANXA8, LAD1, OR4A1P, SERPINB12, RP11-758M4.3, TRIM48, GALNT5, PGLYRP4, HCG4, ATP2A1, TBCD, RP11-131M6.3, CIMAP2,
SERPINB10, ZBTB7C, RP11-554D14.4, ZNF219, DSC2, SYTL1, DDX3P3, TRIM51G, SSU72P6, TEX2, CXCR2, FAT2, TYMP, BP-2171C21.5, AC087651.1, BCL11A, CT45A5, RNF19BPX, SPRR1B, MUC21, OLFML2A, CDCA4P2, ALDH3B2, SPRR2A, PPP1R13L,
NECTIN1, ZBTB7B, TRIM49B, RP1-85D24.1, RP11-69L16.6, VPS18, RP11-572H4.1, SLC6A10P, H1-5, RP11-48O20.5, OLFM4, RP11-321E2.13, MBD3L3, RGMA, E2F2, MBD3L2, RP13-177J6.1, RP13-177J6.2, SYT7, DNASE1L3, TAS2R62P, SCGB1A1, ABTB3, TRIM43B, PRAMEF12,
TP53INP2, INPP5D, STAP2, RP11-143E21.1, PRAMEF13, RAB3D, FBXO6, CTC-830E23.1, HEBP2, DUOXA1, F12, RAB7B, CAPNS2, CUL9, CENPW, FZD10, SSU72L2, TAS2R60, RP6-60B16.1, PRAMEF8, PRAMEF7, PLA2G5, ACTG1P10, ANO7L1, RYR1,
LEUTX, PRAMEF15, PRAMEF11, C6orf132, TTLL12, PERP, EPHA1, SSU72L5, VIM2P, LRATD1, CAMSAP1, PRAMEF28P, RP11-432M8.12, MYH13, DENND2C, NXPH4, MBD3L5, DUSP7, COXFA4L2, PARD6G, TPD52L1, PRAMEF4, JUP, DEFB126, CNP
